Organism: Sus scrofa
Source: Gene Ontology annotations
Aspect: biological process
Evidence codes: IBA biological aspect of ancestor; IEA electronic annotation

Genes annotated directly (2):
- SENP6 (SUMO specific peptidase 6): involved in, IBA; IEA
- RNF4 (ring finger protein 4): involved in, IEA

Further genes annotated to more specific terms (22):
- CCSAP
- CEP97 (centrosomal protein 97)
- CHMP1A (charged multivesicular body protein 1A)
- CHMP2A (charged multivesicular body protein 2A)
- CHMP2B (charged multivesicular body protein 2B)
- CHMP4A (charged multivesicular body protein 4A)
- CHMP5 (charged multivesicular body protein 5)
- CHMP6 (charged multivesicular body protein 6)
- DRG1 (developmentally regulated GTP binding protein 1)
- DYNC1H1 (dynein cytoplasmic 1 heavy chain 1)
- GPSM2 (G protein signaling modulator 2)
- HSPA1A (heat shock protein family A (Hsp70) member 1A)
- HSPA1B (heat shock protein family A (Hsp70) member 1B)
- LOC102165761 (heterogeneous nuclear ribonucleoprotein U)
- MAPK15 (mitogen-activated protein kinase 15)
- NUMA1 (nuclear mitotic apparatus protein 1)
- PLK1 (polo like kinase 1)
- RCC1 (regulator of chromosome condensation 1)
- RPGR (retinitis pigmentosa GTPase regulator)
- SPAG5 (sperm associated antigen 5)
- TPR (translocated promoter region, nuclear basket protein)
- VPS4B (vacuolar protein sorting 4 homolog B)

GO term: regulation of spindle assembly
Any process that modulates the rate, frequency or extent of spindle assembly. Spindle assembly is the aggregation, arrangement and bonding together of a set of components to form the spindle, the array of microtubules and associated molecules that serves to move duplicated chromosomes apart.
Identifier: GO:0090169
Synonyms: regulation of spindle formation
Parent terms: is a regulation of spindle organization; is a regulation of organelle assembly
Regulates: regulates spindle assembly
Child terms with annotated genes: regulation of mitotic spindle assembly (17); positive regulation of spindle assembly (5)
